# ZEB2 (zinc finger E-box binding homeobox 2)

Organism: Homo sapiens
Source: ChEA3 tissue library, liver
Content: genes co-expressed with the factor in samples of this tissue

Co-expressed genes (300):
SMG1P3, AP000769.1, DENND4A, SMG1P1, TRA2B, TCF4, RP11-43D4.2, HERC1, RP11-39E3.4, DNAJB6, JMJD1C, ANKRD28, GPATCH2L, ARID1B, SMG1, AC013474.4, CNKSR3, REL, STARD9, RP11-39E3.5, ATP5PDP4, DNAJA4, MARK2P8, STAB2, INTS6L,
CEP135, NFKB1, CHORDC1, BLOC1S6, HSPH1, HNRNPH1, NPAP1P6, UBR1, ARIH1, GNA15, GOT2P1, RP11-631M6.3, MYCBP2, RP1-168P16.3, ZNF451, CHD1, SFPQ, MACF1, SH2D4B, MDM4, REV3L, RP4-633H17.2, RPL3P6, LRBA, VPS13C,
KLHL6, ARHGAP15, DOCK2, CENPC, NUP98, DDHD1, RAG1, ZNF207, GAB3, SMG1P4, AOX2P, MARK2P6, SMAD2, RP1-224A6.8, ANKRD36C, SLC24A1, GPCPD1, CHD2, AGO3, PDS5B, MARK2P17, CEP68, RP11-16E23.4, STAB1, RBPMS2P1,
KMT2E, PPP1R26P1, PSME4, MEF2C, DNTT, FAM13B, CCDC144BP, SMG1P5, CCDC171, EFCAB13, PEAK1, ATP8A1, CFLAR, KMT2A, ZC3HAV1, HELB, RPAP2, BAZ1A, WDFY4, NIBAN3, SMCHD1, HLA-DQA1, HIVEP2, NPAT, RP5-1041C10.3,
TMEM45A, NFATC1, PAN3, ADGRE2, THUMPD1, NFKBID, RP11-397P13.6, ELMO1, TPP2, SLC8A3, USP33, KMT2C, ARID2, SYCP1, NPM1P24, TOP2B, MBD5, RSRC2, ATP2C1, SSBP2, RAPGEF6, UBR4, ZNF460, PRKCB, CYB5R4,
MSI2, PAX5, DOCK8, ZNF121, RP11-288K12.1, ATAD2B, BTBD18, ATP8B4, LRRTM2, USP15, PPP1R12A, BCL11A, LCOR, MORC4, CARD8, KCNQ5, ZNF850, MMS22L, NCKAP1L, GSTO2, AC002543.2, TATDN1P1, FRYL, SH2B3, SENP5,
NOPCHAP1, CLASP2, PROX2, MCTP2, JAK2, SLC12A6, P2RX1, EBF1, SPN, ANKRD36, PTPRE, UBR5, DGKE, KAT6A, ZNF37BP, AC010240.2, ZGRF1, MARK3P3, CEP295NL, CELF2, KDM6B, JARID2, TET2, BIRC6, OR2L9P,
CDK17, BTK, RP11-274J7.3, RASGRP3, BEND4, ARMC8, SMG1P2, RP11-117N2.2, PCF11, MAP4K2, PHACTR1, OMG, BRCA2, PPP1R16B, HSPD1, ZNF708, HELLS, SREK1, EIF4EP1, IZUMO1, KDM5A, SCLT1, HIPK1, MLC1, SECISBP2,
CEP128, TRDMT1, GPBP1, FAM241A, OGT, MIPOL1, CHST11, PIK3CG, PTBP2, ATP6V0A2, MOB1B, FLI1, MIS18BP1, MLANA, INTS6, RC3H1, ARID4B, TAOK3, GABPB1, NONOP2, HDC, RPL7P7, USP34, NXF3, SAMSN1,
ZFC3H1, TESPA1, PSMD10P1, MCTP1, RICTOR, KPNA5, CIITA, CDKAL1, ANKRD44, NABP1, GSTM3P2, TIGD1, DPY19L2P2, APOL4, RIF1, VPS13B, ARHGEF6, C11orf21, EPS15, LYN, ZNF736, NUP153, CDC14A, RAD51B, ABRAXAS1,
TNRC6B, STAT5A, QTMAN, CCDC169, DDX3X, VAV3, FLYWCH1P1, DPY19L2, ATM, RAPGEF5, ZNF70P1, SKINT1L, PCSK7, RP11-403N16.5, CD84, RANBP2, DNM1P46, RO60, KIAA1586, ST8SIA6, CERKL, MBNL1, ITGA4, CNTRL, ITPKB,
SPATA31G1, LDHAL6CP, CTD-2554C21.2, AGO2, ASTL, DDX18P5, PCNX4, RP4-814D15.1, PPIP5K2, AC092881.1, TAFA2, CCDC18, SETX, USP37, POU5F2, AFG2A, F2RL3, ACAP2, ATP9B, ARHGAP11B, MPP1, RP11-420A21.1, ZNF90P1, IRAK3, CCP110
